microRNA set: OR9Q1
Species: Homo sapiens
Database: miEAA, miRTarBase mature

microRNAs (16):
hsa-miR-3613-3p, hsa-miR-3614-5p, hsa-miR-5087, hsa-miR-676-3p, hsa-miR-501-5p, hsa-miR-6500-3p, hsa-miR-4762-5p, hsa-miR-4775, hsa-miR-4765, hsa-miR-3671, hsa-miR-607, hsa-miR-500a-5p, hsa-miR-2355-3p, hsa-miR-876-3p, hsa-miR-1236-5p, hsa-miR-668-3p
